# cardiac neural crest cell migration involved in outflow tract morphogenesis

Organism: Canis lupus familiaris
Source: Gene Ontology annotations
Aspect: biological process
Evidence codes: IEA electronic annotation

The orderly movement of a neural crest cell from one site to another that will contribute to the morphogenesis of the outflow tract.

Genes annotated directly (3):
- EDN1 (endothelin 1): involved in, IEA
- EDNRA (endothelin receptor type A): involved in, IEA
- LOC609612 (folate receptor alpha): involved in, IEA

Identifier: GO:0003253
Parent terms: is a neural crest cell migration; is a cell migration involved in heart development; part of cardiac neural crest cell development involved in outflow tract morphogenesis
